Compound: VALPROIC ACID
Species: Homo sapiens
Database: DSigDB
Evidence: approved drug, ChEMBL activity

Targets (18):
- ABAT (4-aminobutyrate aminotransferase)
- ALDH5A1 (aldehyde dehydrogenase 5 family member A1)
- CYP1A2 (cytochrome P450 family 1 subfamily A member 2)
- CYP2C19 (cytochrome P450 family 2 subfamily C member 19)
- CYP2C9 (cytochrome P450 family 2 subfamily C member 9)
- CYP2D6 (cytochrome P450 family 2 subfamily D member 6 (gene/pseudogene))
- CYP3A4 (cytochrome P450 family 3 subfamily A member 4)
- HDAC1 (histone deacetylase 1): Activity 0.0 Unspecified
- HDAC10 (histone deacetylase 10): Activity 0.0 Unspecified
- HDAC11 (histone deacetylase 11): Activity 0.0 Unspecified
- HDAC2 (histone deacetylase 2): Activity 0.0 Unspecified
- HDAC3 (histone deacetylase 3): Activity 0.0 Unspecified
- HDAC4 (histone deacetylase 4)
- HDAC5 (histone deacetylase 5): Activity 0.0 Unspecified
- HDAC6 (histone deacetylase 6): Activity 0.0 Unspecified
- HDAC7 (histone deacetylase 7): Activity 0.0 Unspecified
- HDAC8 (histone deacetylase 8): Activity 0.0 Unspecified
- HDAC9 (histone deacetylase 9): Activity 0.0 Unspecified
